GO term: regulation of endocytosis
Species: Danio rerio
Database: Gene Ontology annotations
Description: Any process that modulates the frequency, rate or extent of endocytosis.
Identifier: GO:0030100
Parent terms: is a regulation of transport; is a regulation of cellular component organization
Regulates: regulates endocytosis
Child terms with annotated genes: negative regulation of endocytosis (5); positive regulation of endocytosis (8); regulation of receptor-mediated endocytosis (19); regulation of phagocytosis (1); regulation of caveolin-mediated endocytosis (1)
Aspect: biological process
Evidence codes: IBA biological aspect of ancestor; IEA electronic annotation; IGI genetic interaction; IMP mutant phenotype

Genes annotated directly (6):
- pllp (plasmolipin): acts upstream of or within, IMP PMID:25706235
- csf1ra (colony stimulating factor 1 receptor, a): acts upstream of or within, IMP PMID:35713703
- ocrl (OCRL inositol polyphosphate-5-phosphatase): acts upstream of or within, IGI with ZFIN:ZDB-GENO-221019-1, ZFIN:ZDB-MRPHLNO-120405-1 PMID:34673953; IGI with ZFIN:ZDB-GENO-221019-3, ZFIN:ZDB-MRPHLNO-221012-1 PMID:34673953; IMP PMID:34673953
- wnt11f2 (wnt 11, family member 2): acts upstream of or within, IMP PMID:16198297
- otofb (otoferlin b): acts upstream of or within, IMP PMID:33979209
- pacsin2 (protein kinase C and casein kinase substrate in neurons 2): acts upstream of or within, IMP PMID:35616009 | involved in, IBA

Genes annotated directly: involved in, IBA (6):
pacsin1b, rufy1, pacsin1a, rab4b, rab4a, si:ch211-51c14.1

Genes annotated directly: involved in, IEA (4):
- hip1ra (huntingtin interacting protein 1 related a)
- hip1rb (huntingtin interacting protein 1 related b)
- syt7a (synaptotagmin VIIa)
- syt7b (synaptotagmin VIIb)

Further genes annotated to more specific terms (23):
- gpc3 (glypican 3)
- si:ch211-204c21.1 (si:ch211-204c21.1)
- ccdc32 (coiled-coil domain containing 32)
- mib1 (MIB E3 ubiquitin protein ligase 1)
- vtg2 (vitellogenin 2)
- ankrd13d (ankyrin repeat domain 13D)
- bmp2k (BMP2 inducible kinase)
- lrp2a (low density lipoprotein receptor-related protein 2a)
- notch1a (notch receptor 1a)
- rnf216 (ring finger protein 216)
- hip1 (huntingtin interacting protein 1)
- hspa8 (heat shock protein 8)
- unc119a1 (unc-119 lipid binding chaperone a1)
- iqsec3a (IQ motif and Sec7 domain ArfGEF 3a)
- bicd1a (BICD cargo adaptor 1a)
- flot1a (flotillin 1a)
- rubcn (rubicon autophagy regulator)
- ankrd13b (ankyrin repeat domain 13B)
- smap1 (small ArfGAP 1)
- ankrd13a (ankyrin repeat domain 13A)
- aak1b (AP2 associated kinase 1b)
- dab2 (DAB adaptor protein 2)
- iqsec3b (IQ motif and Sec7 domain ArfGEF 3b)
